# ETS1 (ETS proto-oncogene 1, transcription factor)

Organism: Homo sapiens
Source: ChEA3 tissue library, colon
Content: genes co-expressed with the factor in samples of this tissue

Co-expressed genes (300):
RCSD1, IKZF1, WIPF1, GIMAP6, GIMAP7, HCLS1, P2RY8, RASAL3, PRKCB, IL7R, IFI16, PREX1, BTK, SEMA4D, LAPTM5, PACS1, CLEC2D, JAK3, AKNA, IQSEC1, STK10, TRBC2, NLRC3, CD53, DOCK8,
FCMR, SASH3, EVL, CARD11, BTN3A1, ARHGDIB, SLAMF6, RASA3, TRAT1, GIMAP1-GIMAP5, PTPRC, BTN3A3, ACAP1, PIK3IP1, TRAC, TRBC1, ITGAL, GIMAP4, FYB1, CD40LG, STAT5A, ARHGAP30, PPP1R18, ARHGEF6, CD37,
DOCK2, LCK, RASGRP2, STAT5B, INPP5D, SEPTIN6, ARHGEF1, FAM78A, GPSM3, CDC42SE1, TBC1D10C, HDAC7, LTB, CERKL, IPCEF1, EVI2A, RASSF2, ARHGAP45, VAV1, PLEKHO2, GIMAP5, SEPTIN1, RIPOR2, HVCN1, NLRP1,
PIK3CD, HLA-E, MOB3A, SIPA1, IL2RB, TRAF3IP3, EVI2B, LCP1, FCRL1, FCRL3, TRBV7-9, CORO1A, CD48, TRAV12-1, APBB1IP, RAC2, CD6, ARHGAP25, RASGRP1, TCF7, ZNF671, LYN, TMC8, MFNG, SH2D3C,
CARD8, CSK, FMNL1, MYO1G, BCL11B, MSL3, TRAV21, TGFB1, LINGO3, KCNAB2, IGHD, ARHGAP4, RASSF5, PPM1M, SLA, PLCB2, ITK, CARMIL2, CD79B, MS4A1, TINF2, TRAV8-1, TRBV4-1, CD2, ATP8B2,
FCRLA, ABCD2, STAP1, DENND3, BIN2, VSIR, P2RX5, TRAV8-4, IL16, S1PR4, PAX5, HLA-A, SP140, PARVG, SSH2, GPR171, TRAV5, TRAV14DV4, TMC6, CASP4, RP11-564A8.8, CYLD, PIK3R5, MAP4K1, CCM2,
FMNL3, CPNE5, CYTH4, FYN, MAP3K3, ARHGAP9, DENND4B, ITGB7, FCRL2, LSP1, TYK2, TAGAP, FLI1, TRBV6-6, FGD3, GNG2, HLA-DOB, POU2F2, SP110, CD3D, DEF6, ADORA2A, CELF2, C11orf21, PTPN6,
CCR7, KLRB1, THEMIS2, RNF166, CHST2, BLK, FCER2, PTPRCAP, PSTPIP1, ITGA4, GNAI2, TRBV24-1, LRCH4, GIT2, C16orf54, LAT2, RHOH, NCKAP1L, WAS, TNFRSF1B, DBNL, FCHSD2, NLRC5, CD8A, RGL2,
NCF1B, PDE7A, GMFG, SLC12A6, CCND3, MAL, GAB3, TRGV10, TRIM22, BTLA, LIMD2, FLOT2, SRGN, LAT, SELL, PIP4K2A, GBP2, RAB8B, ADAM8, RP11-75L1.2, RIN3, PTK2B, ICAM3, CXCR5, TRAV24,
ARMH1, ANKRD13D, MRTFA, CLEC2B, CCR9, SUN2, UCP2, BTG1, CD28, GZMM, YPEL3, FES, COTL1, ITM2B, NCF1C, ST6GAL1, ITGAM, CD19, IFNAR2, ZAP70, SPOCK2, TRBV12-4, GIMAP8, LEF1, CYBB,
HLA-C, THEMIS, MSN, GATA3, TOMM20P2, TRIB2, PLXNC1, TRAV12-2, ITPKB, NFATC2, TSPAN32, TTC24, DOK2, TRBV10-3, ITGB2, TESPA1, TNFAIP2, GRAMD1A, RGS19, RP11-1094M14.8, PRKCH, TIGIT, FGR, TRAV6, TRGC1,
LRRK2, FNBP1, CSF2RB, TRBV21-1, CAMK4, CYBC1, KLHL14, KLF2, RGS14, TRGC2, PDCD1, SH3TC1, ZNF831, ZNF467, ICOS, HHEX, SAMHD1, RAB37, RGS18, RNF44, HCK, PBXIP1, RP11-686D22.10, TRBV18, SHFL
